Organism: Homo sapiens
Source: DisGeNET, all sources
Class: Finding

Score 0.3 or more (1):
OTX2

Score 0.1 to 0.3 (15):
- GLI2 (GLI family zinc finger 2)
- POU1F1 (POU class 1 homeobox 1)
- PROP1 (PROP paired-like homeobox 1)
- ROBO1 (roundabout guidance receptor 1)
- SOX3 (SRY-box transcription factor 3)
- TBX3 (T-box transcription factor 3)
- ARID1A (AT-rich interaction domain 1A)
- HESX1 (HESX homeobox 1)
- PUF60 (poly(U) binding splicing factor 60)
- GPR161 (G protein-coupled receptor 161)
- CDON (cell adhesion associated, oncogene regulated)
- WDR11 (WD repeat domain 11)
- RALGAPB (Ral GTPase activating protein non-catalytic subunit beta)
- LHX4 (LIM homeobox 4)
- PROKR2 (prokineticin receptor 2)

Disease: Ectopic posterior pituitary
UMLS: C3279571
